Organism: Homo sapiens
Source: Probes & Drugs

Targets (8):
- TSHR (thyroid stimulating hormone receptor): biochemical pActivity 6.6
- ADRA1B (adrenoceptor alpha 1B): biochemical pActivity 5.41
- ADRA1D (adrenoceptor alpha 1D): biochemical pActivity 5.41
- ALOX15 (arachidonate 15-lipoxygenase): biochemical pActivity 4.4
- KCNQ2 (potassium voltage-gated channel subfamily Q member 2): cellular pActivity 7.32
- ADRA1A (adrenoceptor alpha 1A): biochemical pActivity 5.41
- KCNH2 (potassium voltage-gated channel subfamily H member 2): cellular pActivity 4.5
- CYP3A4 (cytochrome P450 family 3 subfamily A member 4): biochemical pActivity 4.8

Compound: DMP 543
